LEF1 (lymphoid enhancer binding factor 1)
Homo sapiens, UniBind robust binding sites

Method: ChIP-seq peaks with a well-placed motif match, within 1000 bases of a transcription start site; from most of the collection's experiments

Genes with a site, most supported first (189):
SLC25A28, ENSG00000260475, ZRANB2-DT, NTMT2, AC090679.2, TNFRSF19, GPC6-AS1, SLC12A1, MYEF2, CTXN2, ETV4, AXIN2, GAPLINC, ENSG00000289833, SP5, LINC01124, ENSG00000234282, ZBTB38, LEF1-AS1, LOC105375483, AC018398.1, TMEM51, TMEM51-AS1, UBXN10, PLA2G2C,
ALPL, MYCL-AS1, LINC01144, AL359915.1, LINC01780, COPA, NCSTN, RPS17P6, ELK4, RNU5A-8P, AC092803.1, AC092803.4, DKK1, PRKG1-AS1, Y_RNA, LOC124902444, NODAL, PALD1, ENSG00000166272, GSTO1, NHLRC2, DCLRE1A, GLRX3, SOX6, ENSG00000288789,
ST8SIA1, LINC02955, AC087311.2, PRICKLE1, NFE2, MYRFL, TBC1D15, AC073655.3, PSMD9, ENSG00000256950, AC069503.4, LINC02418, AC055717.2, ENSG00000289852, OBI1, ENSG00000289968, AL161757.2, LINC02314, GOLGA6L7, TMOD3, AC009654.1, ENSG00000240163, DENND4A, TLE3, ENSG00000261303,
AC009041.4, SLC38A8, ENSG00000266282, RFFL, SLFN12, LOC105371773, KRTAP3-1, ZNF385C, RNF43, ENSG00000279692, AP005202.1, RAB12, AP005131.2, CTIF, ENSG00000267146, AC105105.3, LMAN1, SPC24, NKPD1, PPP1R13L, POLR1G, ENSG00000267335, CGB1, AC007463.1, ID2,
ID2-AS1, OTX1, EHBP1-AS1, AC092675.1, MIR4435-2, ENSG00000279024, ENSG00000214369, ENSG00000279160, MOB4, AC079354.3, PDYN-AS1, ZNF343, ENSG00000256566, RRBP1, AL109614.1, STK4, ENSG00000235166, MIR99AHG, ENSG00000226580, ZNRF3, ZNRF3-AS1, Z82244.2, TOMM22, ENSG00000228274, MRTFA,
MOBP, LRRC2, IL17RD, EOGT, ENSG00000214283, SOX14, ENSG00000241383, ENSG00000225742, KCNIP4, SRD5A3, ENSG00000288695, ENAM-AS1, ANK2, SYNPO2, ENSG00000251526, GPBP1, RN7SKP122, LOC107986448, AC025465.3, LINC02240, LOC105379158, HSPA4, AC113410.4, ENSG00000248351, FBXO38,
ENSG00000247199, CDX1, LINC00533, SMIM29-AS1, ENSG00000288747, GJA1, ENSG00000234567, HSPA8P15, AL627422.2, TBXT, LNCDAT, ENSG00000235994, AC004080.1, AC005154.4, PPIA, AC073326.2, AC004594.1, ENSG00000271414, CDK5, SLC4A2, CNPY1, AC008060.2, ZNF703, AC084346.1, EEF1D,
TIGD5, RPL12P25, AL137017.1, ATP8B5P, ENSG00000288968, SH2D3C, MIR7114, EHMT1, ARRDC1-AS1, MIR3915, ENSG00000238123, ENSG00000236751, UXT, UXT-AS1
